glyoxylate oxidase activity
Gallus gallus, Gene Ontology annotations

Catalysis of the reaction: glyoxylate + H2O + O2 = H2O2 + H+ + oxalate.

Identifier: GO:0047969
Parent terms: is a oxidoreductase activity, acting on the aldehyde or oxo group of donors, oxygen as acceptor
Aspect: molecular function
Evidence codes: IEA electronic annotation

Genes annotated directly (1):
- HAO1 (hydroxyacid oxidase 1): enables, IEA
